Crouzon syndrome
Homo sapiens, DISEASES (Jensen lab), knowledge channel; confidence from 1 to 5

A craniosynostosis that involves premature fusion of certain skull bones. This early fusion prevents the skull from growing normally and affects the shape of the head and face. The disease is associated with mutations in the FGFR2 gene.

Identifier: DOID:2339
Synonyms: CFD1; craniofacial dysarthroses; Craniofacial Dysarthrosis; craniofacial dysostoses; Craniofacial Dysostosis; Craniofacial Dysostosis Syndrome
Parent terms: is a craniosynostosis
Child terms with annotated genes: Crouzon syndrome-acanthosis nigricans syndrome (1); Freeman-Sheldon syndrome (1); Mandibulofacial Dysostosis (6)

Genes annotated directly (1):
- FGFR2 (fibroblast growth factor receptor 2): confidence 5, MedlinePlus

Further genes annotated to more specific terms (8):
- DHODH (dihydroorotate dehydrogenase (quinone))
- MYH3 (myosin heavy chain 3)
- POLR1C (RNA polymerase I and III subunit C)
- FGFR3 (fibroblast growth factor receptor 3)
- EFTUD2 (elongation factor Tu GTP binding domain containing 2)
- POLR1D (RNA polymerase I and III subunit D)
- TCOF1 (treacle ribosome biogenesis factor 1)
- SF3B4 (splicing factor 3b subunit 4)
